GO term: inositol-1,4,5-trisphosphate 3-kinase activity
Species: Drosophila melanogaster
Database: Gene Ontology annotations
Description: Catalysis of the reaction: 1D-myo-inositol 1,4,5-trisphosphate + ATP = 1D-myo-inositol 1,3,4,5-tetrakisphosphate + ADP + H+.
Identifier: GO:0008440
Parent terms: is a inositol trisphosphate kinase activity
Aspect: molecular function
Evidence codes: IBA biological aspect of ancestor; IDA direct assay; ISS sequence or structural similarity

Genes annotated directly (3):
- IP3K1 (Inositol 1,4,5-triphosphate kinase 1): enables, ISS PMID:15322119
- IP3K2 (Inositol 1,4,5-triphosphate kinase 2): enables, IDA PMID:15322119
- Ipk2 (Inositol phosphate kinase 2): enables, IDA PMID:15322119; IBA
